Organism: Homo sapiens
Source: Rat Genome Database Pathway Ontology annotations
Evidence codes: TAS traceable author statement

Genes annotated directly (3):
- EEF1A1: TAS PMID:23746255; TAS PMID:25514765
- EEF1B2: TAS PMID:22751155
- EEF2: TAS PMID:23746255; TAS PMID:25514765

Pathway: translation elongation pathway
Translation elongation involves sampling of aminoacyl-tRNAs until a cognate tRNA is found followed by peptidyl transfer and translocation reactions. The iterative step continues until a stop codon is read or other events stall the ribosome.
Identifier: PW:0000581
Parent terms: part of translation pathway
